ZNF684 (zinc finger protein 684)
Homo sapiens, ChEA3, GTEx co-expression library

Content: the 300 genes whose expression follows the factor's most closely across GTEx samples

Co-expressed genes (300):
PROC, HMGCL, EHHADH, MAT1A, AGXT, ABCG5, GRHPR, ACADSB, PAH, PLGLA, APOC2, F7, C3P1, GCKR, NR1I3, GCGR, SLC27A5, FUOM, SMLR1, ABCC6P1, SPRYD4, F12, ITIH1, APOA2, MMACHC,
SLC22A1, CYP8B1, SERPINF2, ANGPTL3, ABCC6, F9, ALDH8A1, HISLA, A1CF, KNG1, AFM, KLKB1, ASGR1, A1BG, VTN, UPB1, ABCG8, SLC38A4, DHTKD1, CLDN14, RDH16, TFR2, XYLB, SLC25A47, SEPHS2,
DMGDH, APOC4, ABCB4, SLC22A7, CFHR2, SLC22A25, CYP2C9, HGFAC, DECR2, ACSM2A, APOM, ACSM2B, PIPOX, PROX1, F11, SCP2, LBX2, SLC28A1, MASP2, SLC22A9, APOC1, SLC2A2, HAO1, ACOT12, HPD,
LINC02362, GBP7, FMO3, C8G, ACOX2, C8A, GLYCTK, FAM99B, APOC3, NAT2, PON1, TDO2, LPAL2, DPYS, SLC17A9, ASGR2, TLCD4, SERPIND1, APCS, C5, ATF5, EXOC3L4, SERPINC1, ANG, KMO,
APOA5, MBL2, CPS1, CA5A, CYP2D6, ITIH4, GRB14, F13B, ACSM5, LINC02499, CIAO2A, LINC01558, ABCC2, COLEC10, LINC02027, PROZ, ADH6, APOH, FYB2, NPC1L1, C8B, BAAT, C6, MST1, CYP2E1,
CFHR3, BHMT2, AHSG, CPB2, LINC01018, HABP2, GLYATL1, CYP4A11, CYP2C8, F2, KDM8, PLG, AMBP, SLC38A3, FTCD, AKR1C4, AMDHD1, TTPA, CYP4A22, LIPC, SAA4, HAAO, TMPRSS6, HSD17B6, DNAJC25,
LINC02428, DDTL, CPN2, ADRA1A, ITIH2, DBH-AS1, UROC1, ADH4, LINC01831, ACAA1, HRG, CYP2A6, GYS2, SLC10A1, ORM2, NADK2, GLTPD2, HAO2, SPP2, CYP4F2, RIDA, SLCO1B3, TMEM220, TTC36, HPX,
MTARC2, PXMP2, ADI1, ST6GAL1, HPR, SLC13A5, APOA1, LEAP2, SERPINA6, HPN, CFHR4, C4BPB, ADH1A, UGT2B4, PLA2G12B, SLC17A2, IGFALS, NAGS, PLGLB2, TTR, EVA1A, G6PC1, RTP3, SLCO1B1, SARDH,
TMEM220-AS1, CYP2D7, AKR1D1, HOGA1, LBX2-AS1, CFI, ASL, LINC02037, THPO, PGLYRP2, STEAP3, QPRT, TTC38, GAS2, LPA, C9, SERPINA10, HGD, HNF4A-AS1, TAT, FMO4, ACMSD, ITIH3, TIGD2, MLXIPL,
AGMO, ECHS1, GLYAT, TMEM176A, AZGP1P1, SLC25A13, LINC02453, TMEM82, ALB, GLDC, DCXR, CFHR1, HSD17B13, PON3, LECT2, CYP4F3, UGT2B10, APOC1P1, PKLR, ARID3C, NUGGC, MTHFS, SERPINA11, AFMID, NR1H4,
PANK1, NR0B2, CYP27A1, SEC16B, FAM99A, RBP4, LINC02484, IGSF23, DHODH, OTC, SLCO1B7, HULC, DEPDC7, MGMT, SERPINA7, DDT, FETUB, SUOX, SLC30A10, CBR4, HYAL1, CYP4V2, TACO1, RIPPLY1, PECR,
LINC01780, APOF, MMUT, AFP, MAIP1, INHBC, SLC26A1, ACAA2, HSP90B2P, SLC22A10, NUDT7, TM4SF4, GC, SLC27A2, HNF1A, LINC01554, LINC00870, HSD11B1, HINT2, CLYBL, DNAJC22, GCDH, ABCC6P2, TMEM176B, PAQR9-AS1
